Disease: Feline Mammary Carcinoma
Species: Homo sapiens
Database: DisGeNET, all sources
UMLS: C4329988
Class: Neoplastic Process

Score below 0.1, mostly text-mined (14):
- ERBB2 (erb-b2 receptor tyrosine kinase 2)
- CXCL12 (C-X-C motif chemokine ligand 12)
- CXCR4 (C-X-C motif chemokine receptor 4)
- AKT1 (AKT serine/threonine kinase 1)
- CASP3 (caspase 3)
- CDH1 (cadherin 1)
- MMP2 (matrix metallopeptidase 2)
- MMP7 (matrix metallopeptidase 7)
- MMP9 (matrix metallopeptidase 9)
- NECTIN2 (nectin cell adhesion molecule 2)
- SDC1 (syndecan 1)
- TIMP1 (TIMP metallopeptidase inhibitor 1)
- TIMP2 (TIMP metallopeptidase inhibitor 2)
- FZR1 (fizzy and cell division cycle 20 related 1)
